Category: Transmembrane protein: seven transmembrane receptor: srp
Species: Caenorhabditis elegans
Database: WormCat

Genes (1):
- srpa-68 (Signal recognition particle subunit SRP68)
